abnormal prenatal growth/weight/body size
Mus musculus (genes given as human orthologs), Harmonizome dataset MPO Gene-Phenotype Associations

limited or accelerated growth or development apparent before birth (Mammalian Phenotype Ontology, MP_0004196)

Link: http://www.informatics.jax.org/searches/Phat.cgi?id=MP:0004196
Set type: phenotype
Association: gene-phenotype associations from phenotyping studies of knockout mice
Measurement: association by various assays depending on phenotype

Genes (834):
TRAIP, HUS1, CIRSR, PRMT3, SMAD1, MED23, DAB2, DNM3OS, ERCC1, FHOD3, XBP1, TNNT2, RXRA, TSC1, RAF1, TSG101, UTF1, SLC8A1, APH1A, TRIP12, COL2A1, HIF1A, AGO2, LIMS1, BMPR2,
MAPK14, ABI1, CUL1, KDM6A, RPSA, BCAR1, MITF, APC, PPP3R1, TFAP2C, WASL, FDFT1, SMO, TSC2, BAZ1B, ENPP2, PTPN23, CCNF, YWHAQ, CHAT, CHTOP, EFNB2, RAD23B, MTOR, F3,
APOB, BECN1, HEMK2, CSE1L, WNK1, VHL, RAD9B, CTNNB1, ELOVL1, TET1, DAAM1, HIC1, POLG, FOXO1, KLF2, LAMTOR2, NODAL, ERG, NOVA1, DDX11, NPM1, DNMT3B, APEX1, MSX2, ELP1,
FRS2, FGF9, BRCA2, TTN, GNPNAT1, LMO4, TCOF1, EZR, PXN, SLC2A1, ETV6, PISD, ITPK1, GLDC, KLF8, XRCC2, CUL4B, ZDHHC15, HLX, SIRT1, RPS6KB1, MTERF4, PLK2, PTP4A2, NUP98,
PPARD, TTBK2, MYL7, FOXJ1, LIG3, MYL2, FBXW8, RSPO3, STIL, DAP3, ANO6, NACA, REC8, TRPM7, PDGFA, UHRF1, SETD1B, PHLDA2, HAND1, HS3ST1, SMAD4, PRKAR1A, DAXX, TGIF1, BMP2,
NKX2-1, RYBP, EIF4G2, MTHFD2, METAP2, ZEB1, RBX1, RRN3, EGFR, VPS53, ERN1, WNT2, MAP4K4, OPA1, GJB2, NUP50, PEG10, TGFBR2, SLC34A2, NXN, EPCAM, HHEX, FLT4, POLR2A, SLC39A4,
ELOA, RAPGEF2, CCM2, ZFR, PITX2, GRHL2, ACVRL1, MAD2L2, HUWE1, HTR2B, MPI, PTK2, HSD17B2, CBFA2T2, KDM8, ELAVL1, LIAS, UBR5, CUL7, DAD1, TPT1, PLAG1, SALL4, TFDP1, SOX7,
HNRNPD, SLC39A2, RNF7, RANGAP1, PDCD2, PROCR, PATZ1, WNT3A, MAPK7, PIKFYVE, E2F4, GLRX3, ILK, EHMT1, CENPU, DISP1, TAL1, JAK2, NCOA3, PHGDH, HDAC8, SLC17A6, ANK1, MEN1, ERF,
TFB1M, HMGCL, TGS1, TRPM6, ERI1, HNRNPU, MYOCD, RBL2, TXNRD1, GRK2, KMT2B, JUP, RBMS1, SLC31A1, SS18, LHX1, MTHFD1L, BRWD3, THOC1, ESRRB, KIF3A, CITED1, BRCA1, FOLR1, ARID3B,
RPL29, PTCH1, F2, HELLS, SHH, SP1, PTH1R, HK2, XRCC5, MYL1, CITED2, AMER1, AFF4, PKD1L1, ARF4, ALDH1A2, ACTB, SMARCC2, RAD51, PRKCI, KIF11, FANCA, APLP2, POLB, DICER1,
HSPG2, TRIP11, VPS54, GCM1, LARP7, GLI2, RNASEH2B, FZR1, UGDH, KDR, KIF5B, ARHGAP35, GJC1, PDCD10, MESP2, SENP1, BPTF, RICTOR, CIAPIN1, SCRIB, EHMT2, BLM, FGG, GATA1, HS6ST1,
AKAP13, UCHL5, FANCL, SOX17, SMYD1, VCL, EPHB4, RBBP6, POU2F1, KITLG, NR4A3, BMP7, FBXL5, CHD2, PLCG1, ALPG, GLMN, AIFM1, LIN28A, SLC39A1, COPS5, RAD50, ZNF274, ATMIN, NEDD4,
RAC1, MAD2L1, LRP1, NUMB, BUB1B, KCNQ1OT1, EP300, DNAJB6, PEX2, HNF4A, RTTN, ATG16L1, DLK1, ARC, PAK2, CUL3, NOTCH2, MDFI, ASIP, HES1, TMOD1, IL11RA, SSR1, STEEP1, UBC,
PDS5A, DGAT2, ELOVL4, LAMC1, NCOA6, TACC3, ALAS1, FOS, PIP5K1C, CERT1, KCNH2, TDG, CHMP5, TP63, ANKRD11, EXT1, PEPD, HAS2, BMP5, SP2, SNX13, G3BP1, NR5A2, DPPA4, TGFBR1,
SAV1, QKI, HSP90B1, RECK, HLA-DOA, PNPLA6, MARK2, XRCC4, TFRC, KAT2A, NABP2, RAD51C, SLC25A19, PARVA, SMPD3, YAP1, B4GALT5, LDB1, KIDINS220, GPC3, TMED2, SAFB, GADD45GIP1, MTHFD1, MED1,
SIN3B, MGAT2, GTF2IRD1, PSMD4, TBP, CRB2, MNT, FOXB1, ITGA5, HTT, FES, TGFB1, HSPD1, POGLUT1, STX1A, MNX1, MEF2C, ATAD3A, USP22, ONECUT1, CDC25A, GATA4, GRB10, FANCD2, PICALM,
SLC7A7, FLRT3, NIPBL, UBE2L3, NES, XRCC1, PPP2CA, PDPK1, KIFAP3, COPS8, IHH, CAPRIN1, NCSTN, SOCS3, AXIN1, COQ7, MDM4, ABCA1, ELF5, TMEM100, PBX1, KAT14, MEG3, RPL38, NPRL3,
SRSF10, SOS1, MAML1, MGAT1, GNL3, MTFMT, NSD2, TRIM71, SMAD5, DNM1L, FXN, AURKB, AKT1, HGS, IFT88, FAM20B, TNIP1, SSBP3, RASA1, MAP2K5, G6PD, TLN1, LRPPRC, ZFP36L1, COL27A1,
TRIM28, MCM9, SMN1, DOT1L, LAMA1, NSDHL, NCOR1, MAP3K7, UGCG, UBP1, USP9X, PEX5, STAT3, MTERF3, SBDS, RDH10, SETD2, TJP2, HNF1B, NUP133, LRP6, TENM4, TFPI, PSAT1, MYC,
ALX3, YY1, RPL24, HHAT, ISL1, SCN5A, IFT25, MED24, POMT2, PTPRJ, RTEL1, KRT8, HGF, PARD3, PIK3C3, ROR2, LATS2, CREBBP, OVOL2, ESX1, PLAC1, NOTCH1, NBN, FLNC, TCF7L1,
NDUFA13, GLG1, SUPV3L1, GJB5, ENO1, ICMT, COPS3, C3, MFN2, ETS2, WNT3, UBR4, BIRC6, CHRD, KIT, SOD2, VCAM1, PRDM1, BRD4, LSR, NOS3, FGF10, WT1, CSNK1D, USP7,
LIG4, FN1, CSK, NFE2L1, MAPK1, CDH5, LGR4, FGF3, CCDC134, C1GALT1C1, JUN, SPINT1, CADM1, PLAGL1, CYCS, PDHA1, IFT57, VEZF1, PPP1R8, CENPC, ITGAV, STK11, CASP8, FLI1, MESP1,
ABCA12, DPH3, FOXA2, FKTN, SUCO, CELF1, DCLRE1B, BAP1, PLOD3, REST, NUSAP1, FOXH1, CC2D2A, COMMD1, RYR2, MAP2K1, VANGL2, RNASEH1, E2F3, PAX6, F2R, CHM, CUBN, LAMA5, CPAP,
PPARG, CFLAR, GLI3, OTX2, ATP2C1, SUZ12, AFDN, BRD1, MET, LIG1, MORF4L1, MYH9, IGF1R, E4F1, MB, ZFPM1, ZFX, PTGES3, TRIM33, PTPN9, WDR48, NKX2-5, PKNOX1, FGFR2, ADAM17,
SLC19A1, GATAD2A, FEN1, ANKRD17, PTPMT1, NOA1, PIGA, FBXW7, FGFRL1, H3-3A, GAB1, DNAJC24, RTL1, STAC3, FST, RB1, PNN, SULF2, EEF2, MED31, RBPJ, IGF2R, P4HA1, BICRAL, SEC24B,
IGF2BP1, LPAR4, IGF2, CSF2, CDKN1C, MIB1, SSR3, ENG, CNBP, PTPN11, SMARCAD1, MECOM, RBM12, RHEB, WASF2, AATF, MSGN1, TBXT, ZNF148, GPX4, SPTAN1, DERL1, LLGL2, SKI, BTAF1,
PIK3CA, JARID2, GATA3, BMPER, ACACA, HSD17B7, USP8, CXCR4, GNA13, MIA3, PTPRB, TNNT3, GTF2I, EPB41L5, CDH2, DYRK1A, ADAR, MLST8, SNAP25, IRS1, ERVFRD-1, VCAN, HDAC1, PLK4, ARHGAP1,
TERC, NASP, MAX, ATP11A, ETV2, ALKBH1, ADAM10, DLC1, MYCN, ARID1A, IL6ST, RASIP1, MFN1, CTBP2, PIK3CB, FADD, PINX1, TASP1, MAEA, HSD17B12, PAK1IP1, PIR, KRAS, SUFU, NR6A1,
MTTP, CFL1, ZMIZ1, MDM2, IPMK, SC5D, NOG, FGFR1, RYR1, CARM1, POR, BRAF, GATA6, DPH1, HSPA5, PMM2, PTPN12, EZH2, DLG1, THRB, TPM1, TXN2, BRK1, EIF3M, TAF10,
CACNA1S, PAK4, ACVR1, VPS26A, GHR, ECSIT, C1QBP, GABPA, ITGB1, JAG1, STXBP3, CDC20, CREB1, KAT7, DZIP1, AURKA, BMPR1A, PDPN, PAXIP1, RIF1, LMNB1, KDM2B, SUCLA2, TLE3, TOP2B,
NFIB, JMJD6, PKD1, SLC40A1, REV3L, DAG1, STAG1, GCLC, RHBDF1, POFUT1, SMAD2, DIAPH3, SURF1, TBX1, HADHA, SLC20A1, HIRA, PDGFRA, XPA, TCEA1, PON3, PTEN, RAD54L2, XIST, LRP2,
TRAF4, MTCH2, AMOT, DSP, KMT5B, SLC25A26, EXOC4, TEK, PDIA3, CENPA, DHCR7, SRF, FURIN, SPTBN1, FGF16, GRHL3, MAPK6, SECISBP2, LMO2, MEST, BRD2, IGF1, SNAI1, SMOC1, PDS5B,
NFATC3, DHRS3, KIF3B, NMNAT2, TIAL1, CSNK2B, DLL4, CRTAP, PALB2, HAND2, SMG1, BMP8B, FGF8, DGKD, ZBTB17, ARNT, ARAP3, DLD, PELO, PSEN1, ATF4, PLPP3, MCM4, TRA2B, ITGB8,
YBX1, RAD51D, BMP4, FOSL1, TBX20, CHRNG, ZIC3, CDC42, RPS7
